Set: UBE2NL
Species: Homo sapiens
Database: Harmonizome dataset Pathway Commons Protein-Protein Interactions
Description: ubiquitin-conjugating enzyme E2N-like (gene/pseudogene). This gene is intronless and encodes a member of the ubiquitin-conjugating enzyme family. The protein product is 91% identical to ubiquitin-conjugating enzyme E2N, a multi-exon gene product. This locus represents a polymorphic pseudogene, where some individuals contain an allele that can encode a full-length protein, while others have a non-functional allele containing a premature stop codon (reference SNP rs237520) that truncates the coding sequence. [provided by RefSeq, Jun 2014] (NCBI Entrez Gene Database, 389898)
Link: http://www.ncbi.nlm.nih.gov/gene/389898
Set type: interacting protein
Association: protein-protein associations from low-throughput or high-throughput protein-protein interaction data
Measurement: association by data aggregation

Genes (538):
PDHA1, PSMB6, VCP, VCL, ACP1, ALDOA, DHX30, RPL28, PSMD3, CAPNS1, PHB2, SNU13, RANBP1, CHD4, EIF3A, HIP1R, HSP90AB1, RPL32, CCT7, TFRC, ZYX, SLC25A5, HK2, ENO1, RPS13,
KPNA2, SART3, DIAPH1, RBM4, RAN, MCM6, LDHB, SFPQ, PDCD6IP, CSNK1A1, GSTK1, MEMO1, CLTC, RPL31, MARS1, EFTUD2, DAZAP1, CLIC1, NUP155, H1-4, SMURF2, LMNA, RPL17, PPIH, MRPL43,
NAA15, ARPC4, RCC1, RAB10, LGALS1, GCN1, SCRIB, SEC24C, FUBP3, STIP1, SNRPD2, SYNCRIP, YWHAG, PHGDH, NTPCR, HNRNPA3, HSPA8, COPA, HP1BP3, IMMT, ARCN1, RPS7, RPS3A, PARP1, ITCH,
RPL19, ITGB1, ASNS, IST1, MDH2, PRDX2, PCBP2, RPL10, RPS11, MCM3, PSMD9, SRSF1, AP2M1, MAP4, CAPRIN1, TRIM28, PES1, PAFAH1B3, RBMX, SLIRP, IGF2BP1, CHMP4B, SNRPF, MCM5, PRRC2C,
MRPS23, TIA1, FKBP4, XRCC5, SEC61B, SNRNP200, FLNB, IARS1, SAR1B, PUM1, PGAM5, KRT6A, RPL6, RPL12, MYH9, HNRNPH1, CAPZB, YARS1, RPS3, EEF1B2, TMPO, HNRNPL, DARS1, HBA2, CPSF7,
RPS21, STON2, MRPL19, RPS24, TOP1, FBL, CNBP, GAPDH, AIMP2, PPIL1, RPL11, HNRNPU, RPS5, NDUFS1, H2BC13, DHX16, RPL5, CSE1L, RARS1, DNM2, CCT5, RPS26, RPL4, XPO5, VIM,
MDM2, HADHA, VPS35, KRT19, PTPN23, CLTA, AGFG1, DDX1, RPS6, GTF2B, GSTP1, TAGLN2, WWP1, CAPZA1, PRPF3, ACTN4, ATP5F1B, KHSRP, NUDC, HSPA1B, SF1, CACYBP, TARS1, HBE1, RACK1,
SRSF9, TYMS, RSL1D1, GLRX3, IGHG1, NDUFA2, PTBP1, ANXA2, RAC2, RPL15, TUBB4B, ALYREF, ATP5F1A, UBL5, NQO1, CCT8, PAICS, FARSB, SRP9, KRT10, IPO5, MYL6, HNRNPH3, FUS, FLOT1,
FUBP1, ACAT1, VAPA, CSNK2B, ATP5PO, ABCE1, LRPPRC, PSMB2, INPPL1, TTC9C, UBE3A, SNRPD1, SDHB, EEF2, RPL13A, ATAD3A, CCT4, EIF4A3, GANAB, UBE2M, PHF5A, HNRNPF, ANP32B, PFKL, TARDBP,
NUP214, KPNB1, STOM, MTREX, RPS9, CHCHD3, SMARCA5, SNX3, EIF3B, PPID, HNRNPD, H3-4, EIF3I, PTPN11, TUBB6, MYL4, VCAM1, RPS8, BOLA2, PABPC1, RPL30, SNRNP70, MATR3, PRDX3, GNAI3,
HBG2, DDX17, ARF5, EIF3D, SRI, AP2S1, PCBP1, EPN1, CD2AP, SDHA, PLEC, HNRNPA1, RAC1, YBX1, EIF4G2, UBAP2L, PICALM, MEPCE, RPS4X, PSMA5, AARS1, NAT10, RAVER1, CAD, VDAC2,
RALY, FASN, RPS2, RPS28, IQGAP1, RPLP0, RPL21, RAP2B, RUVBL2, EMD, TRAF6, RPS16, VTA1, HNRNPK, ANKRD17, RPL7A, MYH10, YWHAB, PKM, RPL3, YTHDF2, TOMM34, RPL26, ERLIN1, MYO18A,
PYCR1, CHMP2A, CCAR1, DRG1, PSMB1, DDX21, EIF3C, RPL27A, BLVRB, SCAP, HSP90AA1, RAP1B, ETF1, PI4KA, NUP205, CDK1, SRSF6, KIDINS220, ADAMTSL4, ITGA4, DBN1, STMN1, EIF3E, KRT1, PSMD11,
HSPA5, RPL13, ANXA1, WDR36, RPSA, PRPF8, VASP, KRT9, PDCD10, MTHFD1, NSUN2, AP2A1, SMARCA4, UBR4, NOP56, TPR, PPP1CA, ACO2, PPA1, UBC, FLNA, EPS15, HSPA9, EIF4E, RPL7,
TCP1, UTP18, SLC2A1, KRT16, MCM4, RFC4, AP2B1, ITSN2, HNRNPR, HSPD1, GP1BB, ILF2, DDX6, HIP1, RAB35, SARS1, CBL, RPL14, RPL35, TIAL1, EIF4A1, DDX39B, YES1, ARPC3, PRMT1,
ELAVL1, AFDN, EIF2S1, VARS1, RPL23, SMCHD1, PRDX1, RPS27, EPRS1, SRP14, RPL18, PRKDC, PNP, ILF3, KRT18, KIF2C, PSMA6, MCM7, TCERG1, VDAC1, QKI, LMNB1, RBM14, TLN1, HNRNPAB,
HNRNPM, PSMA3, XPO1, PCM1, LYPLA2, PRMT5, RPL8, HNRNPA2B1, PHB1, YWHAE, PIN1, NAPA, DDX5, QARS, MSN, ATXN2L, ACTR2, RPL22, DNAJC7, SPTBN1, MBNL1, CAPN1, TBC1D15, PFKP, PDCD6,
HNRNPA0, PSME3, HMGB1, UBE3B, H1-10, AKR7A2, PPP1CC, HSPB1, CORO1C, SEPTIN7, UBE3C, PCMT1, CCT3, KRT8, NONO, CYCS, RPS19, TOP2A, RPL38, NDUFS3, LSM3, SNRPA1, TNPO1, BYSL, U2AF2,
EIF3L, NUP210, WWP2, SYK, RPS15A, LARP1, PSMD12, ACTC1, LRRC59, DDX42, RPL18A, RPS14, PSMD2, TRAP1, CCT2, GMPS, EPS15L1, PABPC4, SND1, MAPRE1, DDX3X, NPM1, HNRNPDL, NUP93, DHX15,
RPS18, H1-5, RPS20, EIF3K, G3BP1, CBX3, SRM, DECR1, PPP2R1A, SMURF1, SDCBP, ATP5F1C, HSD17B10, UCK2, FLNC, HBG1, MCM2, GRB2, ALDH18A1, PIK3R2, RAB5C, RPL10A, RBM3, PSMA1, ATP5ME,
NUDT21, YWHAZ, MAPK1, ESYT1, STAT5B, EEF1D, BUB3, XRCC6, SSRP1, EEF1E1, MACROH2A1, RPL36, RPS10, DIMT1, FERMT3, RPL23A, CIRBP, RPN1, TUFM, RPS25, IGF2BP2, PPIA, CRKL, NUP188, LONP1,
HMGA1, CCT6A, DNMT1, ACTR3, EIF4G1, DDOST, LARS1, HNRNPC, EBNA1BP2, GOLGA7, SEC31A, SNRPD3, UPF1
